# cell cycle progression in G1 phase: delayed (sodium chloride)

Organism: Saccharomyces cerevisiae S288C
Source: Saccharomyces Genome Database phenotype annotations

Genes whose perturbation gives this phenotype (1):
- HOG1 (mitogen-activated protein kinase HOG1): null, classical genetics PMID:18552285

Parent terms: is a cell cycle progression in G1 phase: delayed
